Organism: Homo sapiens
Source: Biocyc, Enrichment Map gene sets

Genes (3):
- GLUL (glutamate-ammonia ligase)
- GAD2 (glutamate decarboxylase 2)
- GAD1 (glutamate decarboxylase 1)

Pathway: L-glutamate degradation (via 4-aminobutanoate)
Identifier: PWY0-1305
